Gene list: PMC8067185 F1
Species: Homo sapiens
Database: Enrichr library PFOCR Pathways 2023
Study: PMC8067185
Set type: genes read from a pathway figure of a published paper
Resource: https://pfocr.wikipathways.org/

Genes (10):
- CDH1 (cadherin 1)
- SMAD3 (SMAD family member 3)
- CDH2 (cadherin 2)
- SMAD2 (SMAD family member 2)
- SMAD5 (SMAD family member 5)
- HDAC2 (histone deacetylase 2)
- MSX2 (msh homeobox 2)
- S100A4 (S100 calcium binding protein A4)
- SMAD1 (SMAD family member 1)
- HDAC1 (histone deacetylase 1)
